Phenotype: increased circulating phenylalanine level
Species: Mus musculus
Database: Mouse Genome Informatics, Mammalian Phenotype annotations of single-gene genotypes
Description: increase in the amount per unit of blood of phenylalanine (2-amino-3-phenylpropanoic acid), an essential alpha-amino acid that is the precursor of tyrosine, the monoamine neurotransmitters dopamine, norepinephrine and epinephrine, and the skin pigment melanin
Identifier: MP:0030670
Synonyms: hyperphenylalaninaemia; hyperphenylalaninemia; phenylalaninaemia; phenylalaninemia
Parent terms: is a increased circulating amino acid level; is a abnormal circulating phenylalanine level; is a increased phenylalanine level

Genes whose perturbation gives this phenotype (7):
- Pah (phenylalanine hydroxylase): Pah<enu2>/Pah<enu2> PMID:8375656; Pah<enu3>/Pah<enu3> PMID:8375656; Pah<em1Skym>/Pah<em1Skym> PMID:33790381
- Atp8a2 (ATPase, aminophospholipid transporter-like, class I, type 8A, member 2): Atp8a2<wl>/Atp8a2<wl> PMID:4388883
- hph1 (hyperphenylalaninemia 1): hph1/hph1 PMID:3360305
- Hnf1a (HNF1 homeobox A): Hnf1a<tm1Mya>/Hnf1a<tm1Mya> PMID:8598044; Hnf1a<tm2Mya>/Hnf1a<tm2Mya> PMID:8598044
- Pcbd1 (pterin 4 alpha carbinolamine dehydratase/dimerization cofactor of hepatocyte nuclear factor 1 alpha (TCF1) 1): Pcbd1<tm1Grc>/Pcbd1<tm1Grc> PMID:12011081
- Ndufs4 (NADH:ubiquinone oxidoreductase core subunit S4): Ndufs4<fky>/Ndufs4<fky> PMID:22535952
- Spr (sepiapterin reductase): Spr<tm1Spo>/Spr<tm1Spo> PMID:16532389
